# protein transport within lipid bilayer

Organism: Mus musculus
Source: Gene Ontology annotations
Aspect: biological process
Evidence codes: ISO sequence orthology

The directed movement of a protein from one location to another within a lipid bilayer.

Genes annotated directly (1):
- Itgb1 (integrin beta 1 (fibronectin receptor beta)): involved in, ISO

Further genes annotated to more specific terms (9):
Arl6 Cd24a Clip1 Reep2 Rftn1 Rilpl1 Rilpl2 Tsc2 Umod

Identifier: GO:0032594
Synonyms: protein translocation within membrane
Parent terms: is a intracellular protein transport; is a membrane organization
Child terms with annotated genes: B cell receptor transport within lipid bilayer (1); protein transport into membrane raft (6); protein transport out of membrane raft (1); chemokine receptor transport within lipid bilayer (1); protein transport from ciliary membrane to plasma membrane (3)
